Gene set: TBC1D4
Species: Homo sapiens
Database: Enrichr library BioPlex 2017
Set type: proteins that physically interact with the named protein or belong to its complex
Resource: http://bioplex.hms.harvard.edu/

Genes (14):
- APBB2 (amyloid beta precursor protein binding family B member 2)
- CCNA2 (cyclin A2)
- COMMD1 (copper metabolism domain containing 1)
- CTDSP2 (CTD small phosphatase 2)
- EIF4E3 (eukaryotic translation initiation factor 4E family member 3)
- IQCF1 (IQ motif containing F1)
- LRRC8E (leucine rich repeat containing 8 VRAC subunit E)
- MYF6 (myogenic factor 6)
- NCF2 (neutrophil cytosolic factor 2)
- RAB2B (RAB2B, member RAS oncogene family)
- TKT (transketolase)
- TMOD1 (tropomodulin 1)
- TMOD3 (tropomodulin 3)
- TP53INP1 (tumor protein p53 inducible nuclear protein 1)
